retinoic acid metabolic process
Canis lupus familiaris, Gene Ontology annotations

The chemical reactions and pathways involving retinoic acid, one of the three components that makes up vitamin A.

Identifier: GO:0042573
Synonyms: retinoic acid metabolism; vitamin A1 acid metabolic process; vitamin A1 acid metabolism
Parent terms: is a retinoid metabolic process; is a monocarboxylic acid metabolic process; is a hormone metabolic process
Child terms with annotated genes: retinoic acid biosynthetic process (5); retinoic acid catabolic process (3); 9-cis-retinoic acid metabolic process (3)
Aspect: biological process
Evidence codes: IBA biological aspect of ancestor; IEA electronic annotation

Genes annotated directly (6):
- ALDH1A3 (aldehyde dehydrogenase 1 family member A3): involved in, IEA
- ALDH8A1 (aldehyde dehydrogenase 8 family member A1): involved in, IBA; IEA
- CYP26A1 (cytochrome P450 family 26 subfamily A member 1): involved in, IEA
- CYP26B1 (cytochrome P450 family 26 subfamily B member 1): involved in, IEA
- LOC100856515 (alcohol dehydrogenase 1-like): involved in, IBA; IEA
- LOC100856533 (alcohol dehydrogenase E chain): involved in, IBA; IEA

Further genes annotated to more specific terms (5):
DHRS9, RBP1, ALDH1A1, DHRS3, CYP26C1
